SOWAHC (Homo sapiens): relations recorded in MSigDB transcription factor motif sets

SOWAHC has its expression controlled by ELK1; GABPA; GABPB2; HNF4A; MYOG; PAX5; PITX2.